Organism: Homo sapiens
Source: Gene Ontology annotations
Aspect: molecular function
Evidence codes: EXP inferred from experiment; IBA biological aspect of ancestor; IC inferred by curator; IDA direct assay; IEA electronic annotation; IMP mutant phenotype; IPI physical interaction; ISS sequence or structural similarity; NAS non-traceable author statement; TAS traceable author statement

Genes annotated directly (81):
- HNRNPA1 (heterogeneous nuclear ribonucleoprotein A1): enables, IDA PMID:8521471
- TOP1 (DNA topoisomerase I): enables, IMP PMID:8631794
- POLR3C (RNA polymerase III subunit C): enables, IDA PMID:21358628; IEA
- FUBP3 (far upstream element binding protein 3): enables, IDA PMID:8940189
- MLH1 (mutL homolog 1): contributes to, IDA PMID:11809883
- SPRTN (SprT-like N-terminal domain): enables, IDA PMID:27871365; IDA PMID:32649882; IEA
- TWNK (twinkle mtDNA helicase): enables, IDA PMID:18971204; IEA; IBA
- MSH2 (mutS homolog 2): contributes to, IDA PMID:11809883
- FIRRM (FIGNL1 interacting regulator of recombination and mitosis): enables, IDA PMID:37556550
- BLM (BLM RecQ like helicase): enables, IDA PMID:12818200; IDA PMID:20639533
- POLR2H (RNA polymerase II, I and III subunit H): enables, IDA PMID:16632472
- NEIL3 (nei like DNA glycosylase 3): enables, IDA PMID:19170771; IEA
- BRCA2 (BRCA2 DNA repair associated): enables, IDA PMID:20729832; IDA PMID:37499663; IBA
- CRY2 (cryptochrome circadian regulator 2): enables, IDA PMID:12627958
- RAD51B (RAD51 paralog B): enables, IDA PMID:12441335; IBA
- RPA4 (replication protein A4): enables, TAS PMID:7760808; IBA
- DHX36 (DEAH-box helicase 36): enables, IDA PMID:20696886
- RTF1 (RTF1 homolog, Paf1/RNA polymerase II complex component): enables, IDA PMID:18184592
- MMS22L (MMS22 like, DNA repair protein): enables, IDA PMID:27797818
- L1RE1: enables, IDA PMID:19139409
- FBH1 (F-box DNA helicase 1): enables, IDA PMID:19736316; IDA PMID:23393192
- RAD52 (RAD52 DNA repair protein): enables, IMP PMID:12370410
- LONP1 (lon peptidase 1, mitochondrial): enables, IBA; IEA
- RAD51AP1 (RAD51 associated protein 1): enables, IDA PMID:17996711; IDA PMID:9396801; TAS PMID:9396801; IBA
- HLTF (helicase like transcription factor): enables, IDA PMID:26051180; IDA PMID:33436623
- FAM111A (FAM111 trypsin like peptidase A): enables, IDA PMID:32165630
- RPA1 (replication protein A1): enables, IDA PMID:19010961; IDA PMID:8990123; IEA
- HSPD1 (heat shock protein family D (Hsp60) member 1): enables, ISS
- RBMS1 (RNA binding motif single stranded interacting protein 1): enables, NAS PMID:7838710
- RPA2 (replication protein A2): enables, IDA PMID:19010961; IC PMID:2406247; ISS; IBA
- JCHAIN (joining chain of multimeric IgA and IgM): contributes to, IDA PMID:21786026
- PALB2 (partner and localizer of BRCA2): enables, IMP (has input ChEBI:75153) PMID:31017574; EXP (has input ChEBI:76376) PMID:39584160
- IGHMBP2 (immunoglobulin mu DNA binding protein 2): enables, IDA PMID:30218034; TAS PMID:8349627; TAS PMID:8493094
- RAD23B (RAD23 nucleotide excision repair protein B): enables, TAS PMID:8168482; IEA
- TREX1 (three prime repair exonuclease 1): enables, TAS PMID:10391904; IEA
- DMC1 (DNA meiotic recombinase 1): enables, IDA (part of reciprocal meiotic recombination) PMID:15164066; IBA; IEA
- ERCC4 (ERCC excision repair 4, endonuclease catalytic subunit): enables, IDA PMID:10413517; IEA; IBA
- XPC (XPC complex subunit, DNA damage recognition and repair factor): enables, IDA PMID:12509299; TAS PMID:8168482
- SETMAR (SET and mariner transposase domain methyltransferase): enables, IMP PMID:24573677; IBA
- MSH3 (mutS homolog 3): contributes to, IDA PMID:11809883
- PURA (purine rich element binding protein A): enables, TAS PMID:1448097; ISS; IEA
- HMCES (5-hydroxymethylcytosine binding, ES cell specific): enables, IDA PMID:30554877; IDA PMID:31235913; IEA; IBA
- ERCC1 (ERCC excision repair 1, endonuclease non-catalytic subunit): enables, IDA PMID:16076955; IDA PMID:17720715; IBA
- SAMHD1 (SAM and HD domain containing deoxynucleoside triphosphate triphosphohydrolase 1): enables, IDA PMID:29670289
- TDP2 (tyrosyl-DNA phosphodiesterase 2): enables, IDA PMID:22822062; IBA
- WBP11 (WW domain binding protein 11): enables, TAS PMID:10593949
- PMS2 (PMS1 homolog 2, mismatch repair system component): contributes to, IDA PMID:11809883
- MAPT (microtubule associated protein tau): enables, TAS PMID:28386764
- HMGB2 (high mobility group box 2): enables, ISS
- TSNAX (translin associated factor X): contributes to, IEA
- RAD51 (RAD51 recombinase): enables, IDA PMID:19303847; IMP PMID:26681308; IDA PMID:37499663; IDA PMID:7988572; 4 more
- MCM7 (minichromosome maintenance complex component 7): contributes to, IDA PMID:25661590; ISS; IEA
- RAD23A (RAD23 nucleotide excision repair protein A): enables, TAS PMID:8168482; IEA
- FUBP1 (far upstream element binding protein 1): enables, TAS PMID:8125259
- NABP2 (nucleic acid binding protein 2): enables, IDA PMID:18449195; IDA PMID:19683501
- WDR48 (WD repeat domain 48): enables, IDA PMID:27239033
- SWSAP1 (SWIM-type zinc finger 7 associated protein 1): enables, IDA PMID:21965664; IDA PMID:40345587; IBA
- IGHM (immunoglobulin heavy constant mu): contributes to, IDA PMID:21786026
- HMGB1 (high mobility group box 1): enables, ISS
- TOP3A (DNA topoisomerase III alpha): enables, IDA PMID:29290614
- MCM6 (minichromosome maintenance complex component 6): contributes to, IDA PMID:25661590; ISS; IEA
- SSBP2 (single stranded DNA binding protein 2): enables, NAS PMID:12079286; IEA
- MCM4 (minichromosome maintenance complex component 4): contributes to, IDA PMID:25661590; ISS; IEA
- TDP1 (tyrosyl-DNA phosphodiesterase 1): enables, IDA PMID:15811850; IBA
- CTC1 (CST telomere replication complex component 1): enables, IEA; ISS; IBA
- DHX9 (DExH-box helicase 9): enables, IDA PMID:10198287; IDA PMID:20696886; IDA PMID:21957149; IDA PMID:9111062
- RPA3 (replication protein A3): enables, IDA PMID:19010961; IBA
- PCBP1 (poly(rC) binding protein 1): enables, IDA PMID:8152927; IBA; IEA
- DDX11 (DEAD/H-box helicase 11): enables, IDA PMID:9013641
- SSBP1 (single stranded DNA binding protein 1): enables, IMP PMID:21953457; IDA PMID:26446790; IDA PMID:31550240; IEA; 1 more
- HNRNPDL (heterogeneous nuclear ribonucleoprotein D like): enables, IDA PMID:9538234
- HNRNPU (heterogeneous nuclear ribonucleoprotein U): enables, IDA PMID:1628625; IDA PMID:8068679; IDA PMID:8174554
- MCM10 (minichromosome maintenance 10 replication initiation factor): enables, IEA; IBA
- RNF138 (ring finger protein 138): enables, IDA PMID:26502055; IBA
- SHOC1 (shortage in chiasmata 1): enables, IDA PMID:29742103; IBA
- RADX (RPA1 related single stranded DNA binding protein, X-linked): enables, IDA PMID:28735897; IEA; IBA
- ERCC5 (ERCC excision repair 5, endonuclease): enables, IDA PMID:12644470; IEA
- SUB1 (SUB1 regulator of transcription): enables, IMP PMID:16605275; IDA PMID:8062391
- MEIOB (meiosis specific with OB-fold): enables, IDA PMID:40296718; ISS; IEA
- RAD51D (RAD51 paralog D): enables, IDA PMID:10871607; IBA
- REXO4 (RNA exonuclease 4): enables, IDA PMID:21602889

Genes annotated directly: enables, IBA (12):
- APTX (aprataxin)
- CDC45 (cell division cycle 45)
- MCM2 (minichromosome maintenance complex component 2)
- MCM3 (minichromosome maintenance complex component 3)
- MCM5 (minichromosome maintenance complex component 5)
- MCM8 (minichromosome maintenance 8 homologous recombination repair factor)
- MCM9 (minichromosome maintenance 9 homologous recombination repair factor)
- NUCKS1 (nuclear casein kinase and cyclin dependent kinase substrate 1)
- PCBP2 (poly(rC) binding protein 2)
- POLA1 (DNA polymerase alpha 1, catalytic subunit)
- SMC5 (structural maintenance of chromosomes 5)
- SMC6 (structural maintenance of chromosomes 6)

Genes annotated directly: enables, IEA (10):
- LRPPRC (leucine rich pentatricopeptide repeat containing)
- NOL12 (nucleolar protein 12)
- RAD18 (RAD18 E3 ubiquitin protein ligase)
- SMC2 (structural maintenance of chromosomes 2)
- SMC4 (structural maintenance of chromosomes 4)
- SSBP3 (single stranded DNA binding protein 3)
- SSBP4 (single stranded DNA binding protein 4)
- TEN1 (TEN1 subunit of CST complex)
- TSN (translin)
- YBX1 (Y-box binding protein 1)

Genes annotated directly: enables, ISS; IEA (5):
POU4F1, PURB, NABP1, STN1, HROB

Shown not to apply (2):
- C19orf33 (chromosome 19 open reading frame 33): enables, IDA PMID:11080599
- PARK7 (Parkinsonism associated deglycase): enables, IDA PMID:22683601

Complexes and other annotated entities (13):
- Replication protein A complex, RPA2 variant: enables, IPI PMID:11927569
- CX3 complex: enables, IDA PMID:11459987
- SHU complex: enables, NAS PMID:21965664
- GINS complex: enables, IPI PMID:17557111
- MCM complex: enables, NAS PMID:30069701
- SOSS1 complex: enables, IPI PMID:24630995
- Replication protein A complex, RPA4 variant: enables, IPI PMID:7760808
- ERCC1-XPF endonuclease complex: enables, IDA PMID:16338413
- TDRD3-TOP3B type IA topoisomerase complex: enables, NAS PMID:23912945
- BCDX2 complex: enables, IDA PMID:11751635
- CMG helicase complex: enables, IDA PMID:22474384
- MCM8-MCM9 DNA helicase complex: enables, IDA PMID:32528060
- DNA polymerase alpha:primase complex: enables, IDA PMID:26975377

Further genes annotated to more specific terms (13):
HNRNPA2B1 POT1 RAD50 RAD54L RECQL RECQL4 SMARCA1 SMARCAL1 TERF1 TERF2 TERF2IP TP53 ZRANB3

GO term: single-stranded DNA binding
Binding to single-stranded DNA.
Identifier: GO:0003697
Synonyms: ssDNA binding
Parent terms: is a DNA binding
Child terms with annotated genes: sequence-specific single stranded DNA binding (13); DNA/DNA annealing activity (8); G-rich single-stranded DNA binding (1)
